Organism: Homo sapiens
Source: Enrichr library Rummagene signatures
Set type: gene sets mined from supplementary tables of open-access papers
Resource: https://rummagene.com/

Labelled up (651):
AAMDC, ABCA4, ACER3, ACSBG2, ACSM4, ACTN4, ADAM30, ADIPOQ, ADPRS, AFM, AGAP2, AKAP8, AKR1C1, AKR1C2, AKR1C3, AKR1C4, AKT1S1, ALDH18A1, ALX1, ANAPC5, ANKRD17, ANKRD27, ANKRD33, APLP1, APPL2,
ARGLU1, ARHGEF25, ARL16, ARL2BP, ARL5C, ARSG, ASB4, ASIC2, ASTL, ATP23, ATPAF2, AVIL, B4GALNT1, BAMBI, BBIP1, BCL2L14, BCL7A, BHLHA9, BOLL, BPTF, BTG4, CA10, CACNG1, CALR3, CAND1,
CAPN11, CBR3, CCDC39, CCDC59, CCDC62, CCL1, CCL8, CCND3, CCR8, CCT2, CD274, CDC25A, CDK12, CDK4, CELA1, CEP290, CETN1, CFHR1, CFHR2, CGGBP1, CHD7, CIAPIN1, CLDN6, CLEC4G, CLTC,
CNOT2, COG1, COG3, COIL, COMMD1, COMMD7, COX5B, CPA4, CPA5, CPM, CRACR2A, CRK, CRYBA1, CSN1S1, CTAGE1, CTAGE15, CTAGE4, CTAGE6, CTAGE8, CTAGE9, CTDSP2, CTSA, CUL7, CWF19L2, CXCL17,
CYP1A2, CYP27B1, DAND5, DAZAP2, DCTN2, DDX51, DEDD, DEFB123, DEFB124, DHX38, DHX8, DIP2B, DISP3, DLG1, DLGAP2, DLL3, DMRTB1, DMRTC2, DNAJB7, DNAJC16, DNPH1, DOK6, DOK7, DPM2, DRAM1,
DRD3, DRD4, DTX3, DYNLT4, DYRK2, E2F7, EDDM3A, EDDM3B, EEF1AKMT3, EFCAB3, EGFR, EID2B, EIF2B1, EIF2B5, EIF2S1, EIF2S2, EIF4EBP1, ELF5, ELFN2, ELP1, EMILIN3, EML1, ENDOD1, ENDOU, ENSA,
EPHA6, ERBB2, ERC2, ESCO2, EXOC3, EXOSC9, F7, FAAP24, FAM124B, FAM53A, FBXL20, FGF4, FGGY, FMO2, FOXL2, FOXR2, FRS2, FRS3, GBA1, GCLM, GCSAM, GDPD1, GET3, GGN, GJD3,
GLI1, GLT6D1, GNAT1, GORAB, GP9, GPBAR1, GPC5, GPN3, GPR19, GPR88, GRB7, GRHPR, GRM8, HAP1, HCRT, HCRTR1, HLX, HMGA2, HNRNPA1, HNRNPA1L2, HNRNPA1L3, HORMAD2, HOXB8, HOXC5, HOXD4,
HRH3, HSCB, HSD3B1, HSD3B2, IFNA1, IFNA10, IFNA13, IFNA14, IFNA16, IFNA17, IFNA2, IFNA21, IFNA4, IFNA5, IFNA6, IFNA7, IFNA8, IFNL1, IFNL2, IFNL3, IGF2, IGF2BP3, IGSF5, IKZF4, IL22,
IL31, IMMT, INPP5K, IRS4, IRX4, KANSL2, KCNK7, KCNMB4, KCTD21, KDM3B, KDM4C, KERA, KIF2B, KIF5A, KIRREL2, KISS1R, KMT2B, KMT5A, KPRP, KRT16, KRT33A, KRT36, KRT6A, KRT6B, KRT6C,
KRT73, KRT78, KRT83, KRT9, KRTAP12-2, KRTAP12-3, KRTAP19-1, KRTAP19-3, KRTAP19-5, KRTAP19-6, KRTAP2-1, KRTAP2-2, KRTAP2-3, KRTAP2-4, KRTAP4-11, KRTAP4-12, KRTAP4-6, KRTAP4-7, KRTAP9-2, KRTAP9-3, KRTAP9-4, KRTAP9-6, KRTAP9-7, KRTAP9-8, KRTAP9-9,
KXD1, LAMP5, LANCL2, LAX1, LCE6A, LEMD3, LGALS4, LGALS8, LIPC, LIPT2, LMAN2, LRIT3, LRP3, LRRC10, LRRC3C, LSG1, LTA4H, LTBP3, LTO1, LY6G5C, LY6H, LYG2, MADD, MAGEB5, MBD6,
MDM2, MEA1, MED15, MED24, METTL1, METTL13, METTL25, MGAT2, MIA2, MIEN1, MIOS, MLX, MMP10, MMP20, MMP8, MPHOSPH9, MRAS, MRFAP1, MRFAP1L1, MRGPRD, MRPL2, MRPL21, MRPS10, MSANTD3-TMEFF1, MSH4,
MTMR2, MTNR1B, MYB, MYBPC1, MYCL, MYCLP1, MYO1C, MYOC, N4BP1, NABP2, NAPEPLD, NAT1, NAT2, NAV3, NCSTN, NDUFA9, NEFH, NEUROD2, NEUROD4, NF1, NFKBIZ, NKPD1, NKX2-1, NKX2-5, NMNAT2,
NMRK1, NNAT, NOS1AP, NOX3, NPY, NRROS, NT5C1B, NT5C1B-RDH14, NT5E, NUDT7, NUP107, NXNL1, ODAPH, OGFOD2, OPN5, OR10J1, OR10P1, OR10V1, OR1F1, OR1F2P, OR1M1, OR2A12, OR2A14, OR2A2, OR2B6,
OR2V1, OR2Y1, OR2Z1, OR3A1, OR3A3, OR4A5, OR4A8, OR4B1, OR4C3, OR4C6, OR4D1, OR4D2, OR4K1, OR4K5, OR52A5, OR52D1, OR52E6, OR52E8, OR5AP2, OR5AR1, OR5AU1, OR5D18, OR5J2, OR5L1, OR5L2,
OR6C1, OR6C2, OR6C3, OR6C65, OR6C70, OR6C74, OR6C75, OR6C76, OR6K2, OR6K3, OR7C1, OR7C2, OR7D4, OR7G3, OR9A2, OR9A4, OR9G4, ORMDL3, OS9, OSBPL2, OSR2, OVCH2, OXT, PAPOLB, PASD1,
PCSK4, PDCD1LG2, PDGFRA, PDSS2, PET117, PGAP3, PHKG1, PHOSPHO1, PI4KA, PINLYP, PIP5KL1, PJA1, PLGRKT, PLIN3, PNMT, POLR2E, POMT2, POP4, POU3F1, PPFIA1, PPP1R15B, PPP1R1B, PPP1R27, PPP6R3, PRB1,
PRB2, PRB3, PRB4, PRDM7, PRDM9, PRDX4, PRH1, PRH2, PRKAG3, PRKAR1A, PROX2, PSMA1, PSMA6, PSMD3, PSMD9, PSPH, PTGES3, PTPN11, PTPRR, PURB, QRSL1, QTGAL, RAB21, RAB38, RAB5B,
RAB9B, RADIL, RFPL4B, RFXANK, RGS21, RIC1, RILPL1, RNASE13, RNASEH1, RNF133, RP2, RPAP3, RPL19, RPS6KB2, RRH, RSL1D1, RSPH9, RTKN2, RTN4RL2, RTP2, RXYLT1, RYR1, SAXO6, SCAF11, SCPEP1,
SCYL2, SCYL3, SEC14L3, SEC23IP, SEC61G, SECISBP2L, SELENOV, SEMA3E, SETDB2, SH2D1B, SHANK2, SLC11A2, SLC16A6, SLC25A34, SLC26A2, SLC2A13, SLC2A14, SLC2A3, SLC35E1, SLC35E3, SLC35F5, SLC5A8, SLC6A3, SLC7A14, SLC7A9,
SLC9A8, SMARCE1, SMCO3, SMG6, SMIM13, SMIM19, SNRNP35, SNRPF, SNRPG, SNRPGP15, SPATA32, SPINK2, SPO11, SPRED3, SPTSSA, SRL, SRSF9, SS18, SSB, STAB2, STARD3, STAT2, STK4, STRN4, SULT4A1,
SYT2, TAAR2, TAAR5, TAAR6, TAAR8, TAAR9, TAF8, TAFA1, TAS2R16, TBC1D15, TBC1D17, TBC1D21, TBCK, TBL1XR1, TBPL2, TCAP, TCHH, TCHHL1, TDRD12, TEKT1, TEN1, TERT, TEX10, TEX35, TGFBR3L,
THAP2, THRA, THSD7B, TIGD3, TMCC2, TMCO2, TMEFF1, TMEM135, TMEM17, TMEM190, TMEM196, TMEM247, TMEM258, TMEM267, TMEM63B, TMPPE, TMSB15A, TNPO3, TPCN2, TPH1, TPH2, TRAPPC3, TRIM37, TSFM, TSKS,
TSPAN31, TSPO2, TUBB2A, TUFM, TXNDC11, UBE2K, UBE2M, UBE2QL1, UBR2, UBR7, UCMA, UCN3, UNG, UPK1A, URI1, USP32, USP6, UTP18, UTP20, VGLL2, VOPP1, VPS13C, VPS25, VSX1, WBP11,
WDR46, WFDC9, WIPF2, WNT1, WNT10B, WNT3A, WRAP73, YAP1, YEATS4, YIPF2, YIPF7, YY1, ZBTB42, ZBTB45, ZC3H11A, ZC3H11B, ZFC3H1, ZIC2, ZMYM4, ZNF408, ZNF575, ZNF670, ZNF688, ZNF878, ZNF880,
ZSCAN4

Set: PMC7002524-41467 2019 13885 MOESM4 ESM.xlsx-TERMS W GENES Up 0-100Kb upstr-Symbol
Study: PMC7002524
